Negative Regulation of Intracellular Signal Transduction (GO:1902532)
Homo sapiens, Enrichr library GO Biological Process 2026

Set type: genes annotated to a Gene Ontology biological process
Resource: http://www.geneontology.org/

Genes (354):
AARS1, ABCA7, ADGRG3, ADIPOQ, ADIPOR1, AIM2, AJUBA, AKT1S1, ANXA4, APOE, ARHGAP12, ARHGAP17, ARHGAP22, ARHGAP25, ARHGAP29, ARHGAP45, ARRB1, ARRB2, ASXL1, BANK1, BCL2, BCL2L1, BCL3, BMAL1, BMP7,
C1QTNF3, CACTIN, CALR, CARD19, CARD8, CASP8, CAV1, CAV3, CBLC, CCDC22, CCN3, CD200, CD22, CD2AP, CDK12, CGNL1, CHRNA7, CIB1, CILP, CIT, CNOT1, CPNE1, CREBRF, CRKL, CSNK1E,
CSNK2A1, CTNND1, CYLD, CYP26A1, CYP26B1, CYP26C1, CYRIB, DAB2IP, DAG1, DDIT3, DDIT4, DDX3X, DEPTOR, DGKD, DGKG, DKK1, DLG5, DNAJA3, DRD2, DRD3, DUSP1, DUSP13B, DUSP16, DUSP2, DUSP26,
DUSP29, DUSP3, DUSP4, DUSP5, DUSP6, DUSP8, EDN1, EGLN1, EID2, EMILIN1, ENDOG, ENG, EPM2A, ESR1, EZH2, FAF1, FAM89B, FBXO7, FBXW7, FKBP1B, FKBP5, FLCN, FNIP1, FNIP2, FOXJ1,
GBA1, GDF15, GMIP, GPER1, GREM1, GSK3A, GSK3B, GSTP1, HAPSTR1, HDAC7, HERPUD1, HLA-G, HSPB1, HUWE1, HYAL2, IFI35, IGF1R, IL1B, INPP5A, INPP5K, IRAK1, IRAK2, IRAK3, IRGM, ITCH,
ITPR1, KANK2, KLF4, LAX1, LDLRAD4, LILRB4, LIMD1, LRP1, LYN, MAGI2, MAP2K3, MAP2K5, MAP3K20, MAPK14, MAPKAPK5, MAPKBP1, MARCHF5, MARK3, MDM2, MDM4, MINAR1, MKRN2, MLXIPL, MMP9, MOB4,
MORN3, MSTN, MUL1, NF1, NFKBIA, NHERF1, NKIRAS1, NKIRAS2, NLRC3, NLRC5, NLRP12, NLRP2, NLRP3, NLRX1, NMI, NOC2L, NOG, NOL3, NOP53, NR0B1, NR1D1, NR1H4, OTUD3, OTUD7B, OVOL2,
P2RX7, PAQR3, PARP10, PDCD6, PDE10A, PDE11A, PDE1A, PDE1B, PDE1C, PDE2A, PDE3A, PDE3B, PDE4A, PDE4B, PDE4C, PDE4D, PDE5A, PDE6A, PDE6B, PDE6C, PDE7A, PDE7B, PDE8A, PDE8B, PDE9A,
PEBP1, PER1, PHLDA3, PHLPP1, PIK3CB, PIK3IP1, PIK3R2, PIN1, PINK1, PIP5KL1, PKIA, PLAUR, PLEK, PLEKHA1, PLIN5, PLK3, PMEPA1, PP2D1, PPARA, PPARG, PPEF2, PPIF, PPM1A, PPM1B, PPP2CA,
PPP2CB, PPP2R1A, PRAME, PRDM15, PREX1, PREX2, PRKAA1, PRKAA2, PRKAR1A, PRKAR1B, PRKAR2A, PRKAR2B, PRKCD, PRMT2, PRMT2IP, PSMD10, PTEN, PTPRJ, PYCARD, PYDC1, PYDC2, RAB13, RACK1, RAD54B, RASGRF1,
RBX1, RELA, RFFL, RHOH, RIOK3, RIPK1, RNF34, RNF39, RORA, RPS6KA1, RUBCN, SBNO1, SEC14L1, SFRP5, SH2B3, SH3BP1, SH3BP4, SH3GL2, SHANK2, SIKE1, SIRPA, SIRT1, SIRT7, SIVA1, SKI,
SLA2, SLC24A4, SLC39A8, SLC8A1, SLC8A3, SLIT2, SLMAP, SMAD6, SMAD7, SMPD1, SNAI2, SPI1, SPRED1, SPRED2, SPRY3, SRC, STAMBP, STAT1, STAT3, STK25, STRIP1, STRIP2, STRN3, STRN4, STUB1,
STYXL2, TAF1, TAF3, TANK, TARBP2, TAX1BP1, TBC1D7, TGFBR3, THBS1, THEM4, TIFAB, TIPE1, TLE1, TMC8, TMEM127, TMSB4X, TNFAIP3, TNIP1, TNIP3, TRAF1, TREM2, TRIB1, TRIB3, TRIM15, TRIM28,
TRIM39, TRIM40, TRIM59, TRIM60, TSC1, TSC2, TSPAN6, TWIST1, UACA, UBR1, UBR2, UCHL1, UCMA, URI1, USP10, USP20, USP49, VCP, VEPH1, VGLL4, WNK1, WTIP, WWC1, WWC2, WWC3,
XBP1, ZC3H12A, ZMYND11, ZNF675
